Curated Gene Ontology annotations of one organism
Evidence codes: EXP inferred from experiment; ISS sequence or structural similarity

(2S,3R,6S,9S)-(-)-protoillud-7-ene synthase activity (molecular function, GO:0061923)
- TPS1 (Terpene synthase 1): enables, EXP PMID:30254228

7-epi-alpha-selinene synthase activity (molecular function, GO:0102906)
- TPS12 (Terpene synthase 12): enables, EXP PMID:30254228

GTPase activity (molecular function, GO:0003924)
- tuba (Tubulin alpha chain): enables, ISS

alpha-farnesene synthase activity (molecular function, GO:0052578)
- TPS6 (Terpene synthase 6): enables, EXP PMID:30254228
- TPS11 (Terpene synthase 11): enables, EXP PMID:30254228

valencene synthase activity (molecular function, GO:0102905)
- TPS12: enables, EXP PMID:30254228

Organism: Dictyostelium purpureum
